Organism: Homo sapiens
Source: Enrichr library DisGeNET
Set type: genes associated with a disease
Resource: https://www.disgenet.org

Genes (32):
NFE2L2 KLRK1 GABPA SYT1 SOCS1 WNK1 FGL2 CXCL10 IFNG GORASP1 NFKB1 SH2D1A LINC01194 NTSR1 CAMKK2 XIAP ERVW-1 KLRC4-KLRK1 PTPRO ASZ1 C5AR1 BBC3 EXT1 IL10 IL18
TNF RELA LTA F10 IL33 ERVW-4 GPNMB

Gene list: Fulminant hepatitis
